Organism: Mus musculus
Source: Alliance of Genome Resources disease annotations
Evidence codes: IEA electronic annotation

Associated genes (1):
- Smarcc2 (SWI/SNF related BAF chromatin remodeling complex subunit C2): implicated via orthology, IEA based on SMARCC2 (Hsa)

Disease: Coffin-Siris syndrome 8
A Coffin-Siris syndrome characterized by variable degrees of impaired intellectual development including speech impairment, hypotonia, feeding difficulties, and behavioral abnormalities and variable occurence of other dysmophic features that has material basis in heterozygous mutation in the SMARCC2 gene on chromosome 12q13.
Identifier: DOID:0112367
Synonyms: CSS8; SMARCC2-RELATED BAFOPATHY; SMARCC2-RELATED CONDITION
Parent terms: is a Coffin-Siris syndrome
